Organism: Rattus norvegicus
Source: Gene Ontology annotations
Aspect: biological process
Evidence codes: IC inferred by curator; IDA direct assay; IGI genetic interaction; ISS sequence or structural similarity; NAS non-traceable author statement

Genes annotated directly (17):
- Acvr1c (activin A receptor type 1C): involved in, IC PMID:8875430
- Brsk2 (BR serine/threonine kinase 2): involved in, ISS PMID:15150265
- Cdc42bpa (CDC42 binding protein kinase alpha): involved in, IDA PMID:9418861
- Cdk5 (cyclin-dependent kinase 5): acts upstream of or within, IDA PMID:17202132
- Cilk1 (ciliogenesis associated kinase 1): involved in, IDA PMID:8570168
- Dyrk1a: involved in, IDA PMID:8631952
- Grm5 (glutamate metabotropic receptor 5): involved in, IDA PMID:15758184
- Mark1 (microtubule affinity regulating kinase 1): involved in, IDA PMID:9108484
- Nuak2 (NUAK family kinase 2): involved in, IDA PMID:11284715
- Pick1 (protein interacting with PRKCA 1): involved in, IDA PMID:11237868
- Plk1 (polo-like kinase 1): acts upstream of or within, IGI with UniProtKB:Q13526 PMID:19638580
- Plk2 (polo-like kinase 2): involved in, IDA PMID:21382555
- Prkaa1 (protein kinase AMP-activated catalytic subunit alpha 1): involved in, NAS PMID:9845345
- Snrk (SNF related kinase): involved in, IDA PMID:8654423
- Stk17b (serine/threonine kinase 17b): involved in, IDA PMID:11481038; IDA PMID:12966074; ISS
- Tesk2 (testis associated actin remodelling kinase 2): involved in, IDA PMID:11418599
- Wnk1 (WNK lysine deficient protein kinase 1): involved in, IDA PMID:10828064; IDA PMID:24803536

Genes annotated directly: involved in, ISS (30):
Akt1, Camk2d, Camkk2, Cdc42bpb, Csnk1d, Dyrk3, Eif2ak4, Gas6, Glyctk, Ilf3, Limk1, Mak, Map4k3, Mapk6, Mark2, Mark3, Mast1, Nek7, Ntrk1, Pdgfb, Pink1, Pkn2, Ppp3cb, Prkacb, Prrt1,
Ros1, Sik1, Stk24, Wnk4, Ywhaz

Shown not to apply (1):
- Coq8b (coenzyme Q8B): involved in, ISS

Further genes annotated to more specific terms (48):
- Ulk3 (unc-51 like kinase 3)
- Gsk3b (glycogen synthase kinase 3 beta)
- Fgfr4 (fibroblast growth factor receptor 4)
- Csf1r (colony stimulating factor 1 receptor)
- Eif2ak1 (eukaryotic translation initiation factor 2 alpha kinase 1)
- Camk2b (calcium/calmodulin-dependent protein kinase II beta)
- Dapk3 (death-associated protein kinase 3)
- Mos (MOS proto-oncogene, serine/threonine kinase)
- Mapk8 (mitogen-activated protein kinase 8)
- Map3k12 (mitogen activated protein kinase kinase kinase 12)
- Nek6 (NIMA-related kinase 6)
- Cdk1 (cyclin-dependent kinase 1)
- Mink1 (misshapen-like kinase 1)
- Stk39 (serine threonine kinase 39)
- Fer (FER tyrosine kinase)
- Brsk1 (BR serine/threonine kinase 1)
- Pdk1 (pyruvate dehydrogenase kinase 1)
- Stk10 (serine/threonine kinase 10)
- Rps6kb1 (ribosomal protein S6 kinase B1)
- Fgfr1 (Fibroblast growth factor receptor 1)
- Prkd1 (protein kinase D1)
- Flt1 (Fms related receptor tyrosine kinase 1)
- Mapk15 (mitogen-activated protein kinase 15)
- Insrr (insulin receptor-related receptor)
- Map3k20 (mitogen-activated protein kinase kinase kinase 20)
- Flt4 (Fms related receptor tyrosine kinase 4)
- Efemp1 (EGF-like fibulin extracellular matrix protein 1)
- Pdk2 (pyruvate dehydrogenase kinase 2)
- Hck (HCK proto-oncogene, Src family tyrosine kinase)
- Prkaca (protein kinase cAMP-activated catalytic subunit alpha)
- Cdk10 (cyclin-dependent kinase 10)
- Thy1 (Thy-1 cell surface antigen)
- Ntrk2 (neurotrophic receptor tyrosine kinase 2)
- Prkcd (protein kinase C, delta)
- Jak2 (Janus kinase 2)
- Src (SRC proto-oncogene, non-receptor tyrosine kinase)
- Erbb4 (erb-b2 receptor tyrosine kinase 4)
- Fgr (FGR proto-oncogene, Src family tyrosine kinase)
- Mapk1 (mitogen activated protein kinase 1)
- Igf1r (insulin-like growth factor 1 receptor)
- Syk (spleen associated tyrosine kinase)
- Pck1 (phosphoenolpyruvate carboxykinase 1)
- Uhmk1 (U2AF homology motif kinase 1)
- Ddr1 (discoidin domain receptor tyrosine kinase 1)
- Eef2k (eukaryotic elongation factor-2 kinase)
- Stk11 (serine/threonine kinase 11)
- Kdr (kinase insert domain receptor)
- Map3k7 (mitogen activated protein kinase kinase kinase 7)

GO term: protein phosphorylation
The process of introducing a phosphate group on to a protein.
Identifier: GO:0006468
Synonyms: protein amino acid phosphorylation
Parent terms: is a phosphorylation; is a protein modification process
Child terms with annotated genes: I-kappaB phosphorylation (1); regulation of translational initiation by eIF2 alpha phosphorylation (1); peptidyl-serine phosphorylation (12); peptidyl-threonine phosphorylation (2); peptidyl-tyrosine phosphorylation (16); protein autophosphorylation (38)
